Organism: Mus musculus
Source: Rat Genome Database disease ontology annotations
Evidence codes: IAGP association of genotype and phenotype; ISO sequence orthology

Genes annotated directly (1):
- Ighmbp2 (immunoglobulin mu DNA binding protein 2): IAGP from MouseDO; ISO from CTD; ISO from OMIM; 2 more

Disease: autosomal recessive distal hereditary motor neuronopathy 1
A spinal muscular atrophy characterized by autosomal recessive inheritance of severe respiratory distress resulting from diaphragmatic paralysis that predominantly involves the upper limbs and distal muscles that has material basis in homozygous or compound heterozygous mutation in the IGHMBP2 gene on chromosome 11q13.
Identifier: DOID:0111064
Synonyms: autosomal recessive distal spinal muscular atrophy 1; autosomal recessive spinal muscular atrophy with respiratory distress; DHMN6; diaphragmatic spinal muscular atrophy; distal hereditary motor neuronopathy, autosomal recessive 1; distal hereditary motor neuronopathy, Harding type VI
Parent terms: is a autosomal recessive distal hereditary motor neuronopathy; is a newborn respiratory distress syndrome
